# thiourea tasting

Organism: Homo sapiens
Source: GenCC gene-disease validity submissions

Genes (1):
- TAS2R38 (taste 2 receptor member 38): limited (autosomal dominant, PanelApp Australia)

Identifier: MONDO:0044248
